# t cell receptor complex

Organism: Homo sapiens
Source: Harmonizome dataset COMPARTMENTS Curated Protein Localization Evidence Scores
Set type: cellular component
Association: protein-cellular component associations by integrating evidence from manual literature curation
Measurement: association by literature curation

A protein complex that contains a disulfide-linked heterodimer of T cell receptor (TCR) chains, which are members of the immunoglobulin superfamily, and mediates antigen recognition, ultimately resulting in T cell activation. The TCR heterodimer is associated with the CD3 complex, which consists of the nonpolymorphic polypeptides gamma, delta, epsilon, zeta, and, in some cases, eta (an RNA splice variant of zeta) or Fc epsilon chains. (Gene Ontology, GO_0042101)

Genes (11):
CD247, CD4, TRAT1, ZAP70, CD3G, CD3E, CD3D, CD8B, CD8A, SYK, PTPN6
